# histamine receptor activity

Organism: Rattus norvegicus
Source: Gene Ontology annotations
Aspect: molecular function
Evidence codes: IBA biological aspect of ancestor; IDA direct assay; IEA electronic annotation; ISO sequence orthology; ISS sequence or structural similarity; TAS traceable author statement

Combining with histamine to initiate a change in cell activity. Histamine is a physiologically active amine, found in plant and animal tissue and released from mast cells as part of an allergic reaction in humans.

Genes annotated directly (4):
- Hrh2 (histamine receptor H 2): enables, IDA PMID:1313563; IEA; IBA; ISO
- Hrh1 (histamine receptor H 1): enables, TAS PMID:12419527; IEA; ISS; IBA; 1 more
- Hrh3 (histamine receptor H3): enables, IEA; IBA
- Hrh4 (histamine receptor H4): enables, IDA PMID:11561071; IEA; IBA; ISO

Identifier: GO:0004969
Parent terms: is a G protein-coupled amine receptor activity
